Disease: syphilis
Species: Homo sapiens
Database: Alliance of Genome Resources disease annotations
Description: A primary bacterial infectious disease that is a sexually transmitted systemic disease, has material basis in Treponema pallidum subsp pallidum, which is transmitted by sexual contact, transmitted by blood product transfusion, transmitted by congenital method from mother to fetus or transmitted by contact with infectious lesions. If left untreated, produces chancres, rashes, and systemic lesions in a clinical course with three stages continued over many years.
Identifier: DOID:4166
Synonyms: chancre; chancres; great pox; syphilitic chancre
Parent terms: is a primary bacterial infectious disease; is a Treponemal Infections; is a Bacterial Sexually Transmitted Diseases
Evidence codes: IAGP association of genotype and phenotype; IEP expression pattern

Associated genes (6):
- CCR5 (C-C motif chemokine receptor 5): marker, IEP PMID:18008231
- CXCL8 (C-X-C motif chemokine ligand 8): marker, IEP PMID:27650493
- FOXP3 (forkhead box P3): marker, IEP PMID:27284313
- KIR3DS1 (killer cell immunoglobulin like receptor, three Ig domains and short cytoplasmic tail 1): implicated, IAGP PMID:22958291
- NEFL (neurofilament light chain): marker, IEP PMID:32117023
- TREM2 (triggering receptor expressed on myeloid cells 2): marker, IEP PMID:32117023
